Organism: Macaca mulatta
Source: Gene Ontology annotations
Aspect: biological process
Evidence codes: IEA electronic annotation

Genes annotated directly (2):
- FOXB1 (forkhead box B1): involved in, IEA
- ID2 (inhibitor of DNA binding 2): involved in, IEA

GO term: epithelial cell differentiation involved in mammary gland alveolus development
The process in which a relatively unspecialized epithelial cell becomes a more specialized epithelial cell of the mammary gland alveolus.
Identifier: GO:0061030
Parent terms: is a mammary gland epithelial cell differentiation; part of mammary gland alveolus development
